Organism: Xenopus laevis
Source: Gene Ontology annotations
Aspect: biological process
Evidence codes: IEA electronic annotation

Genes annotated directly: acts upstream of or within, IEA (11):
- cav1.L (caveolin 1 L homeolog)
- cav1.S (caveolin 1 S homeolog)
- cav2.L (caveolin 2 L homeolog)
- cav2.S (caveolin 2 S homeolog)
- cav3.2.L (caveolin 3, gene 2 L homeolog)
- cav3.2.S (caveolin 3, gene 2 S homeolog)
- cav3.L (caveolin 3, gene 1 L homeolog)
- pacsin2.S (protein kinase C and casein kinase substrate in neurons 2 S homeolog)
- XB5922676.S (provisional ortholog of caveolin 3 S homeolog)
- XB5932841.L (provisional ortholog of caveolin 2 L homeolog)
- XB5932841.S (provisional ortholog of caveolin 2 S homeolog)

GO term: caveola assembly
The aggregation, arrangement and bonding together of a set of components to form a caveola. A caveola is a plasma membrane raft that forms a small pit, depression, or invagination that communicates with the outside of a cell and extends inward, indenting the cytoplasm and the cell membrane.
Identifier: GO:0070836
Synonyms: caveola formation
Parent terms: is a plasma membrane raft assembly
